Gene set: CIRBP
Species: Homo sapiens
Database: Enrichr library BioPlex 2017
Set type: proteins that physically interact with the named protein or belong to its complex
Resource: http://bioplex.hms.harvard.edu/

Genes (11):
- YARS2 (tyrosyl-tRNA synthetase 2)
- PRMT1 (protein arginine methyltransferase 1)
- PAIP2B (poly(A) binding protein interacting protein 2B)
- NGRN (neugrin, neurite outgrowth associated)
- MRPL1 (mitochondrial ribosomal protein L1)
- MALSU1 (mitochondrial assembly of ribosomal large subunit 1)
- PRMT6 (protein arginine methyltransferase 6)
- PRMT5 (protein arginine methyltransferase 5)
- WDR77 (WD repeat domain 77)
- COPRS (coordinator of PRMT5 and differentiation stimulator)
- RIOK1 (RIO kinase 1)
